microRNA set: mir-3680
Species: Homo sapiens
Database: miEAA, miRBase Family precursor

microRNAs (2):
hsa-mir-3680-1 hsa-mir-3680-2
